# fragmented nucleus during vegetative growth

Organism: Schizosaccharomyces pombe
Source: PomBase single-locus phenotype annotations

A cell phenotype observed in the vegetative growth phase of the life cycle in which the nucleus is broken into multiple small fragments that are smaller than a normal nucleus.

Genes whose perturbation gives this phenotype (16):
- cdc6 (DNA-directed DNA polymerase delta Cdc6): cdc6-23 (amino_acid_mutation, Not assayed or wild type, microscopy) PMID:9108295
- dbs2 (protein Dbs2): dbs2delta (deletion, microscopy) PMID:27168121
- edc1 (protein Edc1): edc1delta (deletion, microscopy) PMID:27168121
- fkh2 (DNA-binding forkhead transcription factor Fkh2): fkh2delta (deletion, microscopy) PMID:15302827
- nse3 (Smc5-6 complex non-SMC MAGE family subunit Nse3): nse3-R254E (amino_acid_mutation, Not assayed or wild type, microscopy) PMID:26446992
- ppr10 (protein Ppr10): ppr10::KanMX6 (disruption, Null, microscopy) PMID:27886462
- ppr3 (PPR repeat-containing protein Ppr3): ppr3delta (deletion, microscopy) PMID:27886462
- ppr4 (translation regulator Ppr4): ppr4delta (deletion, microscopy) PMID:27886462
- ppr6 (PPR-repeat protein ppr6): ppr6delta (deletion, microscopy) PMID:27886462
- prp16 (ATP-dependent RNA helicase Prp16): prp16-F528S (amino_acid_mutation, Not assayed or wild type, microscopy) PMID:30810475
- rad4 (BRCT domain protein Rad4): rad4-116 (amino_acid_mutation, Not assayed or wild type, microscopy) PMID:8343962
- rbm10 (RNA-binding protein): rbm10+ (wild_type, Overexpression, microscopy) PMID:33468217
- rst2 (DNA-binding transcription factor, glucose starvation sensing, Rst2): rst2+ (wild_type, Overexpression, microscopy) PMID:29316864; rst2-C2H2delta (partial_amino_acid_deletion, Overexpression, microscopy) PMID:29316864
- sbp1 (Ran GTPase-binding protein Sbp1): sbp1+ (wild_type, Overexpression, microscopy) PMID:10397757
- skb15 (p21-activated protein kinase inhibitor Skb15): skb15+ (wild_type, Overexpression, microscopy) PMID:11389855
- spg1 (GTPase Spg1): spg1-T42A (amino_acid_mutation, Not assayed or wild type, microscopy) PMID:9203579

Further genes annotated to more specific terms (10):
hsk1 nse2 crm1 hst4 smc5 pim1 rad3 nse1 pds5 plb1

Identifier: FYPO:0001919
Parent terms: is a abnormal nuclear morphology during vegetative growth; is a fragmented nucleus
Child terms with annotated genes: fragmented nucleus during cellular response to salt stress (1); fragmented nuclear envelope (1); inviable after spore germination, single or double cell division, elongated multiseptate cell with fragmented nucleus (1); inviable elongated vegetative cell with fragmented nucleus (7)
